Organism: Schizosaccharomyces pombe
Source: Gene Ontology annotations
Aspect: molecular function
Evidence codes: IBA biological aspect of ancestor; IDA direct assay; IEA electronic annotation

Genes annotated directly (1):
- fab1: enables, IDA PMID:11895483; IEA; IBA

GO term: 1-phosphatidylinositol-3-phosphate 5-kinase activity
Catalysis of the reaction: a 1-phosphatidyl-1D-myo-inositol 3-phosphate + ATP = a 1-phosphatidyl-1D-myo-inositol 3,5-bisphosphate + ADP + H+.
Identifier: GO:0000285
Synonyms: phosphatidylinositol-3-phosphate 5-kinase activity
Parent terms: is a phosphatidylinositol kinase activity
